PD226541
Homo sapiens, Probes & Drugs

Targets (7):
- MAPT (microtubule associated protein tau): biochemical pActivity 4.85
- RORC (RAR related orphan receptor C): biochemical pActivity 4.68
- HTT (huntingtin): biochemical pActivity 4.7
- AMPC: biochemical pActivity 4.95
- L3MBTL1 (L3MBTL histone methyl-lysine binding protein 1): biochemical pActivity 4.5
- FBXO3 (F-box protein 3): biochemical pActivity 5.5
- KDM4E (lysine demethylase 4E): biochemical pActivity 4.9
